Pongo abelii: curated Gene Ontology annotations (part 19 of 20)
Source: UniProt-GOA
Evidence codes: IC inferred by curator; IDA direct assay; ISS sequence or structural similarity; NAS non-traceable author statement; ND no data

phosphorylation-dependent protein binding (molecular function, GO:0140031)
- NBN: enables, ISS
- YWHAG: enables, ISS

phosphoserine residue binding (molecular function, GO:0050815)
- YWHAZ: enables, ISS

phosphotransferase activity, phosphate group as acceptor (molecular function, GO:0016776)
- NME1: enables, ISS

plus-end-directed microtubule motor activity (molecular function, GO:0008574)
- KIF5A: enables, ISS

poly(A) binding (molecular function, GO:0008143)
- PPIE: enables, ISS
- DDX1: enables, ISS

poly(A)-specific ribonuclease activity (molecular function, GO:0004535)
- PARN: enables, ISS
- PNLDC1: enables, ISS

poly(G) binding (molecular function, GO:0034046)
- FMR1: enables, ISS
- PNPT1: enables, ISS

poly(U) RNA binding (molecular function, GO:0008266)
- FMR1: enables, ISS
- PNPT1: enables, ISS

poly-ADP-D-ribose binding (molecular function, GO:0072572)
- RNF146: enables, ISS

poly-ADP-D-ribose modification-dependent protein binding (molecular function, GO:0160004)
- HTATSF1: enables, ISS

polyribonucleotide nucleotidyltransferase activity (molecular function, GO:0004654)
- PNPT1: enables, ISS

polyspecific organic cation:proton antiporter activity (molecular function, GO:0140968)
- SLC47A2: enables, ISS

polyubiquitin modification-dependent protein binding (molecular function, GO:0031593)
- BRCC3: enables, ISS
- BABAM2: enables, ISS
- ZFAND6: enables, ISS
- UBQLN1: enables, ISS

porphobilinogen synthase activity (molecular function, GO:0004655)
- ALAD: enables, ISS

potassium channel activity (molecular function, GO:0005267)
- AQP1: enables, ISS
- KCNK1: enables, ISS

potassium channel regulator activity (molecular function, GO:0015459)
- KCNE1: enables, ISS
- KCNS1: enables, ISS
- SUMO1: enables, ISS

potassium ion leak channel activity (molecular function, GO:0022841)
- KCNK2: enables, ISS
- KCNK1: enables, ISS

pre-mRNA binding (molecular function, GO:0036002)
- RBM22: enables, ISS

prenylcysteine oxidase activity (molecular function, GO:0001735)
- PCYOX1: enables, ISS

primary methylamine oxidase activity (molecular function, GO:0008131)
- AOC3: enables, ISS
- MAOA: enables, ISS
- MAOB: enables, ISS

pristanoyl-CoA oxidase activity (molecular function, GO:0016402)
- ACOX3: enables, ISS

procollagen galactosyltransferase activity (molecular function, GO:0050211)
- PLOD3: enables, ISS

procollagen glucosyltransferase activity (molecular function, GO:0033823)
- PLOD3: enables, ISS

procollagen-lysine 5-dioxygenase activity (molecular function, GO:0008475)
- PLOD3: enables, ISS
- PLOD1: enables, ISS

procollagen-proline 4-dioxygenase activity (molecular function, GO:0004656)
- P4HA1 (Prolyl 4-hydroxylase subunit alpha-1): enables, ISS

proline dipeptidase activity (molecular function, GO:0102009)
- PEPD: enables, ISS

proline racemase activity (molecular function, GO:0018112)
- L3HYPDH: NOT enables, ISS

proline:sodium symporter activity (molecular function, GO:0005298)
- SLC38A4: enables, ISS
- SLC6A15: enables, ISS
- SLC38A1: enables, ISS

promoter-specific chromatin binding (molecular function, GO:1990841)
- DDX5: enables, ISS
- GTF2B: enables, ISS
- BMI1: enables, ISS
- DHX9: enables, ISS

propionate-CoA ligase activity (molecular function, GO:0050218)
- ACSS3: enables, ISS
- ACSM3: enables, ISS

prostaglandin D2 11-ketoreductase activity (molecular function, GO:0036131)
- AKR1C3: enables, ISS

prostaglandin E2 9-reductase activity (molecular function, GO:0050221)
- CBR1: enables, ISS

prostaglandin F synthase activity (molecular function, GO:0047017)
- AKR1C3: enables, ISS
- PRXL2B: enables, ISS PMID:18006499

prostaglandin H2 endoperoxidase reductase activity (molecular function, GO:0036130)
- AKR1C3: enables, ISS

prostaglandin transmembrane transporter activity (molecular function, GO:0015132)
- SLC22A6: enables, ISS
- SLC22A7: enables, ISS
- SLC22A2: enables, ISS

prostaglandin-E synthase activity (molecular function, GO:0050220)
- PTGES3: enables, ISS

proteasome binding (molecular function, GO:0070628)
- PSMF1: enables, ISS

proteasome-activating activity (molecular function, GO:0036402)
- PSMC2: enables, ISS

protein ADP-ribosyltransferase-substrate adaptor activity (molecular function, GO:0140768)
- NMNAT2: enables, ISS

protein binding (molecular function, GO:0005515)
- ERLEC1: enables, ISS
- NBN: enables, ISS
- ERCC3: enables, ISS
- TGFB1: enables, ISS

protein de-2-hydroxyisobutyrylase activity (molecular function, GO:0160010)
- HDAC3: enables, ISS

protein decrotonylase activity (molecular function, GO:0160008)
- HDAC3: enables, ISS
- HDAC1: enables, ISS

protein dimerization activity (molecular function, GO:0046983)
- GARS1: enables, ISS
- GRM7: enables, ISS
- NSMCE1: enables, ISS
- HSP90AB1: enables, ISS

protein disulfide isomerase activity (molecular function, GO:0003756)
- PDIA6: enables, ISS
- P4HB: enables, ISS
- TMX3: enables, ISS
- PDIA3: enables, ISS

protein domain specific binding (molecular function, GO:0019904)
- CBX3: enables, ISS
- ANGEL1: enables, ISS

protein folding chaperone (molecular function, GO:0044183)
- RIC8A: enables, ISS

protein heterodimerization activity (molecular function, GO:0046982)
- PAFAH1B3: enables, ISS
- PAFAH1B2: enables, ISS
- PAFAH1B1: enables, ISS
- NR4A2: enables, ISS
- SEPHS1: enables, ISS
- ZHX2: enables, ISS
- P4HB: enables, ISS
- FMR1: enables, ISS
- KCNK1: enables, ISS
- QTRT2: enables, ISS
- ITGB1: enables, ISS
- SLC7A8: enables, ISS

protein histidine kinase activity (molecular function, GO:0004673)
- NME1: enables, ISS
- NME2: enables, ISS

protein homodimerization activity (molecular function, GO:0042803)
- MFSD1: enables, ISS
- PAFAH1B3: enables, ISS
- UCP2: enables, ISS
- NFS1: enables, ISS
- TPI1: enables, ISS
- PGRMC1: enables, ISS
- PAFAH1B2: enables, ISS
- HARS1: enables, ISS
- RNF40: enables, ISS
- RNF8: enables, ISS
- ATIC: enables, ISS
- MDH2: enables, ISS
- MAP3K13: enables, ISS
- TGFB2: enables, ISS
- MFF: enables, ISS
- FBLN5: enables, ISS
- SOX6: enables, ISS
- PRPS2: enables, ISS
- SEPHS1: enables, ISS
- CRYAB: enables, ISS
- MKLN1: enables, ISS
- ZHX2: enables, ISS
- MGAT4A: enables, ISS
- MMUT: enables, ISS
- BIRC5: enables, ISS
- APOA1: enables, ISS
- CCDC66: enables, ISS
- HNF1B: enables, ISS
- NRF1: enables, ISS
- FMR1: enables, ISS
- THAP1: enables, ISS
- CPQ: enables, ISS
- HMGCS1: enables, ISS
- PTH1R: enables, ISS
- NUDT5: enables, ISS
- PHB2: enables, ISS
- PRPS1: enables, ISS
- QTRT2: enables, ISS
- UBA5: enables, ISS
- DKFZp470D2211: enables, ISS
- DKFZp459C0316: enables, ISS
- AGXT: enables, ISS
- DNM1L: enables, ISS
- ACOX1: enables, ISS

protein kinase C binding (molecular function, GO:0005080)
- SQSTM1: enables, ISS

protein kinase activator activity (molecular function, GO:0030295)
- STRADA: enables, ISS

protein kinase activity (molecular function, GO:0004672)
- RIPK1: enables, ISS
- PRKCI: enables, ISS
- CSNK1D: enables, ISS
- TRIB2: NOT enables, ISS
- RIPK3: enables, ISS (part of necroptotic signaling pathway)
- NRBP1: NOT enables, ISS

protein kinase binding (molecular function, GO:0019901)
- PRKRIP1: enables, ISS

protein kinase inhibitor activity (molecular function, GO:0004860)
- YWHAB: enables, ISS
- PRKRIP1: enables, ISS

protein kinase regulator activity (molecular function, GO:0019887)
- PRKAG2 (5'-AMP-activated protein kinase subunit gamma-2): enables, ISS

protein lysine deacetylase activity (molecular function, GO:0033558)
- HDAC3: enables, ISS
- HDAC1: enables, ISS
- SIRT2: enables, ISS

protein lysine delactylase activity (molecular function, GO:0160216)
- HDAC3: enables, ISS
- HDAC1: enables, ISS

protein methylesterase activity (molecular function, GO:0051723)
- PPME1 (Protein phosphatase methylesterase 1): enables, ISS

protein methyltransferase activity (molecular function, GO:0008276)
- FAM98A: enables, ISS

protein phosphatase 1 binding (molecular function, GO:0008157)
- PHACTR4: enables, ISS

protein phosphatase 2A binding (molecular function, GO:0051721)
- PPME1: enables, ISS

protein phosphatase activator activity (molecular function, GO:0072542)
- PHACTR4: enables, ISS

protein phosphatase binding (molecular function, GO:0019903)
- SHOC2: enables, ISS

protein phosphatase regulator activity (molecular function, GO:0019888)
- PPP4R2: enables, ISS
- CNEP1R1: enables, ISS

protein sequestering activity (molecular function, GO:0140311)
- SQSTM1: enables, ISS
- SESN2: enables, ISS
- CASTOR1: enables, ISS
- YWHAG: enables, ISS
- CD59: enables, ISS
- YWHAZ: enables, ISS
- PDCD5: enables, ISS

protein serine kinase activity (molecular function, GO:0106310)
- TNNI3K (Serine/threonine-protein kinase TNNI3K): enables, ISS
- PRP4K: enables, ISS
- NME1: enables, ISS
- CSNK1D: enables, ISS
- MAP3K7: enables, ISS
- SIK2: enables, ISS
- OXSR1: enables, ISS
- PRKAA1: enables, ISS
- NUAK2: enables, ISS
- PGK1: enables, ISS
- CDK1: enables, ISS
- PRKAA2: enables, ISS
- STK38: enables, ISS
- CAMK2A: enables, ISS
- SRPK1: enables, ISS
- PLK4: enables, ISS
- STK36: enables, ISS

protein serine kinase activity (using GTP as donor) (molecular function, GO:0106264)
- PCK1: enables, ISS

protein serine/threonine kinase activator activity (molecular function, GO:0043539)
- NBN: enables, ISS
- CCND1: enables, ISS

protein serine/threonine kinase activity (molecular function, GO:0004674)
- PRP4K: enables, ISS
- ILK: NOT enables, ISS
- MAP3K13: enables, ISS
- RIPK3: enables, ISS
- SIK2: enables, ISS
- OXSR1: enables, ISS
- PRKAA1: enables, ISS
- NUAK2: enables, ISS
- CDK1: enables, ISS
- PRKAA2: enables, ISS
- CAMK2A: enables, ISS
- SRPK1: enables, ISS
- PLK4: enables, ISS
- STK36: enables, ISS

protein serine/threonine kinase binding (molecular function, GO:0120283)
- DAZAP2: enables, ISS

protein serine/threonine phosphatase activity (molecular function, GO:0004722)
- RPAP2: enables, ISS
- PPM1K: enables, ISS
- PPP4C: enables, ISS
- DUSP18: enables, ISS
- UBLCP1: enables, ISS

protein tyrosine kinase activity (molecular function, GO:0004713)
- JAK2: enables, ISS

protein tyrosine phosphatase activity (molecular function, GO:0004725)
- PTP4A1: enables, ISS
- ACP1: enables, ISS

protein tyrosine/serine/threonine phosphatase activity (molecular function, GO:0008138)
- DUSP18: enables, ISS

protein-DNA covalent cross-linking activity (molecular function, GO:0160129)
- HMCES: enables, ISS

protein-L-isoaspartate (D-aspartate) O-methyltransferase activity (molecular function, GO:0004719)
- PCMT1 (Protein-L-isoaspartate(D-aspartate) O-methyltransferase): enables, ISS

protein-N-terminal amino-acid acetyltransferase activity (molecular function, GO:0004596)
- NAA50: enables, ISS

protein-arginine N-methyltransferase activity (molecular function, GO:0016274)
- PRMT5: enables, ISS

protein-arginine omega-N symmetric methyltransferase activity (molecular function, GO:0035243)
- PRMT5: enables, ISS

protein-containing complex binding (molecular function, GO:0044877)
- SESN2: enables, ISS

protein-cysteine S-palmitoyltransferase activity (molecular function, GO:0019706)
- ZDHHC6: enables, ISS
- ZDHHC5: enables, ISS
- ZDHHC13: enables, ISS
- ZDHHC9: enables, ISS
- ZDHHC21: enables, ISS

protein-cysteine S-stearoyltransferase activity (molecular function, GO:0140439)
- ZDHHC6: enables, ISS

protein-disulfide reductase (glutathione) activity (molecular function, GO:0019153)
- DNAJC10: enables, ISS

protein-disulfide reductase activity (molecular function, GO:0015035)
- DNAJC10: enables, ISS

protein-folding chaperone binding (molecular function, GO:0051087)
- DNAJA1: enables, ISS
- GNB5: enables, ISS
- DNAJB9: enables, ISS

protein-glutamic acid ligase activity, elongating (molecular function, GO:0106438)
- TTLL5: enables, ISS

protein-glutamic acid ligase activity, initiating (molecular function, GO:0106437)
- TTLL5: enables, ISS

protein-lysine 6-oxidase activity (molecular function, GO:0004720)
- LOXL2: enables, ISS

protein-lysine N-methyltransferase activity (molecular function, GO:0016279)
- METTL21A: enables, ISS
- CSKMT: enables, ISS
- SMYD4: enables, ISS

protein-lysine-acetyltransferase activity (molecular function, GO:0061733)
- ABHD14B: enables, ISS
- GTF2B: enables, ISS
- NAA50: enables, ISS
- BLOC1S1: enables, ISS
- KAT5: enables, ISS

protein-macromolecule adaptor activity (molecular function, GO:0030674)
- STRIP1: enables, ISS
- STEEP1: enables, ISS
- SQSTM1: enables, ISS
- MOB4: enables, ISS
- ULK4: enables, ISS
- SIKE1: enables, ISS
- PRPF6: enables, ISS
- HSPA8: enables, ISS

protein-malonyllysine demalonylase activity (molecular function, GO:0036054)
- SIRT5: enables, ISS

protein-membrane adaptor activity (molecular function, GO:0043495)
- LAMTOR1: enables, ISS

protein-phosphatidylethanolamide deconjugating activity (molecular function, GO:0019786)
- ATG4A: enables, ISS

protein-succinyllysine desuccinylase activity (molecular function, GO:0036055)
- SIRT5: enables, ISS

proteoglycan binding (molecular function, GO:0043394)
- ADA2: enables, ISS

proton channel activity (molecular function, GO:0015252)
- MT-ATP6: enables, ISS
- SLC7A11: enables, ISS

proton transmembrane transporter activity (molecular function, GO:0015078)
- UCP2: enables, ISS

proton-transporting ATP synthase activity, rotational mechanism (molecular function, GO:0046933)
- ATP5PB: contributes to, ISS (part of proton-transporting ATP synthase complex)

proton-transporting ATPase activity, rotational mechanism (molecular function, GO:0046961)
- ATP6V1A: enables, ISS

putrescine oxidase activity (molecular function, GO:0050232)
- DKFZp469G0520: enables, ISS

putrescine transmembrane transporter activity (molecular function, GO:0015489)
- SLC47A1: enables, ISS
- SLC22A2: enables, ISS

pyridoxal phosphate binding (molecular function, GO:0030170)
- SHMT1: enables, ISS

pyrimidine nucleotide-sugar transmembrane transporter activity (molecular function, GO:0015165)
- SLC35A5: enables, ISS

pyrroline-5-carboxylate reductase activity (molecular function, GO:0004735)
- PYCR1: enables, ISS
- PYCR2: enables, ISS

pyruvate dehydrogenase (acetyl-transferring) activity (molecular function, GO:0004739)
- PDHB: enables, ISS; contributes to, ISS
- PDHA1: enables, ISS; contributes to, ISS

pyruvate kinase activity (molecular function, GO:0004743)
- PKM: enables, ISS

quaternary ammonium group transmembrane transporter activity (molecular function, GO:0015651)
- SLC22A2: enables, ISS

quinone binding (molecular function, GO:0048038)
- AOC3: enables, ISS

quinone reductase (NADPH) activity (molecular function, GO:0003960)
- CRYZ: enables, ISS

rRNA (adenine-N6,N6-)-dimethyltransferase activity (molecular function, GO:0000179)
- TFB1M: enables, ISS

rRNA (uridine-C5-)-methyltransferase activity (molecular function, GO:0070041)
- TRMT2B: enables, ISS

rRNA binding (molecular function, GO:0019843)
- SBDS: enables, ISS
- PTCD3: enables, ISS
- FASTKD5: enables, ISS
- FASTKD2: enables, ISS
- NGRN: enables, ISS

racemase and epimerase activity, acting on carbohydrates and derivatives (molecular function, GO:0016857)
- GPI: enables, ISS

receptor ligand activity (molecular function, GO:0048018)
- SEMA6D: enables, ISS
- LGI1: enables, ISS

receptor ligand inhibitor activity (molecular function, GO:0141069)
- HSP90AB1: enables, ISS

retinal dehydrogenase (NAD+) activity (molecular function, GO:0001758)
- AKR1C3: enables, ISS

retinol isomerase activity (molecular function, GO:0050251)
- DEGS1: enables, ISS

retinol transmembrane transporter activity (molecular function, GO:0034632)
- STRA6: enables, ISS

retromer complex binding (molecular function, GO:1905394)
- SNX3: enables, ISS

ribonuclease P RNA binding (molecular function, GO:0033204)
- POP4: enables, ISS
- RPP14: enables, ISS

ribonuclease P activity (molecular function, GO:0004526)
- POP4: contributes to, ISS
- RPP14: contributes to, ISS

ribonucleoprotein complex binding (molecular function, GO:0043021)
- DDX5: enables, ISS

ribonucleoside triphosphate phosphatase activity (molecular function, GO:0017111)
- ENTPD7: enables, ISS
- DHX9: enables, ISS

ribonucleoside-diphosphate reductase activity, thioredoxin disulfide as acceptor (molecular function, GO:0004748)
- RRM1: enables, ISS

ribose 1-dehydrogenase (NADP+) activity (molecular function, GO:0050259)
- DHDH: enables, ISS

ribose phosphate diphosphokinase activity (molecular function, GO:0004749)
- PRPS2: enables, ISS
- PRPS1: enables, ISS

ribosomal large subunit binding (molecular function, GO:0043023)
- CPSF6: enables, ISS
- ZNF574: enables, ISS

ribosomal small subunit binding (molecular function, GO:0043024)
- PTCD3: enables, ISS
- G3BP1: enables, ISS

ribosome binding (molecular function, GO:0043022)
- SEC61B: enables, ISS
- SBDS: enables, ISS
- PELO: enables, ISS
- TMCO1: enables, ISS
- SEC61A1: enables, ISS
- YTHDF3: enables, ISS

secondary active sulfate transmembrane transporter activity (molecular function, GO:0008271)
- UCP2: enables, ISS

secondary active transmembrane transporter activity (molecular function, GO:0015291)
- SLC22A7: enables, ISS

selenide, water dikinase activity (molecular function, GO:0004756)
- SEPHS1: enables, ISS

selenocysteine-tRNA ligase activity (molecular function, GO:0098619)
- SARS1: enables, ISS

sequence-specific DNA binding (molecular function, GO:0043565)
- ZNF24: enables, ISS
- BMAL1: enables, ISS
- THAP1: enables, ISS
- GRHL1: enables, ISS
- CLOCK: enables, ISS
- CXXC5: enables, ISS
- RBPJ: enables, ISS
- DKFZp468I1913: enables, ISS PMID:15577913; enables, ISS PMID:15659391

sequence-specific mRNA binding (molecular function, GO:1990825)
- FMR1: enables, ISS
- DHX9: enables, ISS

serine C-palmitoyltransferase activity (molecular function, GO:0004758)
- SPTLC1: enables, ISS

serine-tRNA ligase activity (molecular function, GO:0004828)
- SARS1: enables, ISS

serine-type endopeptidase activity (molecular function, GO:0004252)
- SEC11A: enables, ISS
- C1R: enables, ISS
- RHBDD1: enables, ISS PMID:18953687
- PCSK2: enables, ISS
- PARL: enables, ISS
- SEC11C: enables, ISS

serine-type peptidase activity (molecular function, GO:0008236)
- TPP1: enables, ISS
- HPN: enables, ISS

short-chain 2-methyl fatty acyl-CoA dehydrogenase activity (molecular function, GO:0003853)
- ACADSB: enables, ISS

short-chain fatty acyl-CoA dehydrogenase activity (molecular function, GO:0016937)
- ACADS: enables, ISS
- ACADSB: enables, ISS

siRNA binding (molecular function, GO:0035197)
- FMR1: enables, ISS

signal peptidase activity (molecular function, GO:0009003)
- SEC11A: enables, ISS
- PMPCB: enables, ISS
- SEC11C: enables, ISS

signal recognition particle binding (molecular function, GO:0005047)
- DERL2: enables, ISS
- DERL1: enables, ISS

signaling receptor activity (molecular function, GO:0038023)
- PLA2R1: enables, ISS

signaling receptor binding (molecular function, GO:0005102)
- WNT5B: enables, ISS
- TGFB2: enables, ISS
- DMTN: enables, ISS

silver ion transmembrane transporter activity (molecular function, GO:0015080)
- SLC31A1: enables, ISS

single-stranded 3'-5' DNA helicase activity (molecular function, GO:1990518)
- DHX9: enables, ISS

single-stranded DNA binding (molecular function, GO:0003697)
- CTC1: enables, ISS
- SSBP1: enables, ISS
- WDR48: enables, ISS
- RTF1: enables, ISS
- HMCES: enables, ISS
- RPA1: enables, ISS
- RPA2: enables, ISS
- DHX9: enables, ISS

single-stranded DNA endonuclease activity (molecular function, GO:0000014)
- ASTE1: enables, ISS

single-stranded RNA binding (molecular function, GO:0003727)
- JMJD6: enables, ISS
- A1CF: enables, ISS
- DHX9: enables, ISS

single-stranded telomeric DNA binding (molecular function, GO:0043047)
- HNRNPA2B1: enables, ISS

small GTPase binding (molecular function, GO:0031267)
- LZTR1: enables, ISS
- EPS8: enables, ISS
- RABGGTA: enables, ISS
- NUTF2: enables, ISS
- RAB8A: enables, ISS

small RNA 2'-O-ribose methyltransferase activity (molecular function, GO:0090486)
- BCDIN3D: enables, ISS

small molecule binding (molecular function, GO:0036094)
- YARS1: enables, ISS (has input trans-resveratrol; occurs in nucleus; positively regulates protein poly-ADP-ribosylation)

small ribosomal subunit rRNA binding (molecular function, GO:0070181)
- CIRBP: enables, ISS

snRNA binding (molecular function, GO:0017069)
- TOE1: enables, ISS

snoRNA binding (molecular function, GO:0030515)
- SDE2: enables, ISS
- NUDT5: enables, ISS
- NUDT4: enables, ISS

sodium channel activity (molecular function, GO:0005272)
- KCNK1: enables, ISS

sodium channel regulator activity (molecular function, GO:0017080)
- FGF13: enables, ISS
- TMEM168: enables, ISS

sodium ion binding (molecular function, GO:0031402)
- SLC34A2: enables, ISS

sodium ion transmembrane transporter activity (molecular function, GO:0015081)
- DKFZp469O1635: enables, ISS

sodium:phosphate symporter activity (molecular function, GO:0005436)
- SLC20A1: enables, ISS
- SLC34A2: enables, ISS

sodium:proton antiporter activity (molecular function, GO:0015385)
- SLC9B2: enables, ISS

solute:inorganic anion antiporter activity (molecular function, GO:0005452)
- SLC22A6: enables, ISS
- DKFZp469M0716: enables, ISS

spectrin binding (molecular function, GO:0030507)
- DMTN: enables, ISS

spermidine transmembrane transporter activity (molecular function, GO:0015606)
- SLC22A2: enables, ISS

sphinganine-1-phosphate aldolase activity (molecular function, GO:0008117)
- SGPL1: enables, ISS

sphingolipid binding (molecular function, GO:0046625)
- PHB2: enables, ISS

sphingolipid delta-4 desaturase activity (molecular function, GO:0042284)
- DEGS1: enables, ISS

sphingomyelin transfer activity (molecular function, GO:0140338)
- PITPNB: enables, ISS

squalene synthase [NAD(P)H] activity (molecular function, GO:0051996)
- FDFT1: enables, ISS

steroid binding (molecular function, GO:0005496)
- SERPINA6 (Corticosteroid-binding globulin): enables, ISS
- NR3C1: enables, ISS

steroid dehydrogenase activity (molecular function, GO:0016229)
- HSDL1: NOT enables, ISS

steroid hormone binding (molecular function, GO:1990239)
- NR3C1: enables, ISS

sterol ester esterase activity (molecular function, GO:0004771)
- LDAH: enables, ISS

steryl-beta-glucosidase activity (molecular function, GO:0050295)
- GBA1: enables, ISS

structural constituent of chromatin (molecular function, GO:0030527)
- LOC100450433: enables, ISS

structural constituent of muscle (molecular function, GO:0008307)
- KRT19 (Keratin, type I cytoskeletal 19): enables, ISS

structural constituent of nuclear pore (molecular function, GO:0017056)
- NUP93: enables, ISS
- NUTF2: enables, ISS

structural constituent of ribosome (molecular function, GO:0003735)
- RPL10: enables, ISS

structural molecule activity (molecular function, GO:0005198)
- PANX1: enables, ISS

succinate dehydrogenase (quinone) activity (molecular function, GO:0008177)
- SDHA: contributes to, ISS

succinyl-CoA binding (molecular function, GO:0120226)
- NME1: enables, ISS

succinyl-CoA:3-oxo-acid CoA-transferase activity (molecular function, GO:0008260)
- DKFZp459B1627: enables, ISS

sulfatide binding (molecular function, GO:0120146)
- TPP1: enables, ISS

superoxide-generating NAD(P)H oxidase activity (molecular function, GO:0016175)
- NOX4: enables, ISS

superoxide-generating NADPH oxidase activity (molecular function, GO:0106292)
- NOX4: enables, ISS

syntaxin-1 binding (molecular function, GO:0017075)
- PRRT2: enables, ISS

syntaxin-3 binding (molecular function, GO:0030348)
- DKFZp469D0239: enables, ISS

tRNA (guanine(10)-N2)-methyltransferase activity (molecular function, GO:0160102)
- TRMT11: enables, ISS

tRNA (guanine(27)-N2)-dimethyltransferase activity (molecular function, GO:0160248)
- TRMT1L: enables, ISS

tRNA (uracil(54)-C5)-methyltransferase activity, S-adenosyl methionine-dependent (molecular function, GO:0030697)
- TRMT2B: enables, ISS

tRNA 5-taurinomethyluridine synthase activity (molecular function, GO:0160236)
- MTO1: enables, ISS; contributes to, ISS (occurs in mitochondrion)

tRNA binding (molecular function, GO:0000049)
- WDR6: enables, ISS
- GTPBP1: enables, ISS
- PTCD1: enables, ISS

tRNA demethylase activity (molecular function, GO:1990984)
- FTO: enables, ISS

tRNA methyltransferase activity (molecular function, GO:0008175)
- BCDIN3D: enables, ISS

tRNA-uridine aminocarboxypropyltransferase activity (molecular function, GO:0016432)
- DTWD1: enables, ISS

tau-protein kinase activity (molecular function, GO:0050321)
- CSNK1D: enables, ISS
- PRKAA1: enables, ISS

telomeric repeat DNA binding (molecular function, GO:0042162)
- NCL: enables, ISS

testosterone dehydrogenase (NAD+) activity (molecular function, GO:0047035)
- AKR1C3: enables, ISS

testosterone dehydrogenase (NADP+) activity (molecular function, GO:0047045)
- AKR1C3: enables, ISS
- AKR1C1: enables, ISS

thiamine phosphate phosphatase activity (molecular function, GO:0042131)
- ACP3: enables, ISS

thiamine pyrophosphate binding (molecular function, GO:0030976)
- OGDH: enables, ISS

thiamine pyrophosphate transmembrane transporter activity (molecular function, GO:0090422)
- SLC25A19: enables, ISS

thiamine transmembrane transporter activity (molecular function, GO:0015234)
- SLC47A1: enables, ISS
- SLC22A2: enables, ISS

thiol oxidase activity (molecular function, GO:0016972)
- QSOX1: enables, ISS

thioredoxin-dependent peroxiredoxin activity (molecular function, GO:0140824)
- PRDX2: enables, ISS
- PRDX3: enables, ISS

thioredoxin-disulfide reductase (NADPH) activity (molecular function, GO:0004791)
- TXNRD1: enables, ISS

threonine aldolase activity (molecular function, GO:0004793)
- SHMT1: enables, ISS

thyroid hormone transmembrane transporter activity (molecular function, GO:0015349)
- SLC7A8: enables, ISS

trans-1,2-dihydrobenzene-1,2-diol dehydrogenase activity (molecular function, GO:0047115)
- AKR1C1: enables, ISS

trans-2-enoyl-CoA reductase (NADPH) activity (molecular function, GO:0019166)
- PECR: enables, ISS

transcription cis-regulatory region binding (molecular function, GO:0000976)
- ZBTB48: enables, ISS
- MEF2C: enables, ISS
- CREB3L2: enables, ISS
- SOX6: enables, ISS
- BMAL1: enables, ISS
- SUV39H1: enables, ISS
- GRHL1: enables, ISS
- PAX8: enables, ISS

transcription coactivator activity (molecular function, GO:0003713)
- SNW1: enables, ISS
- PPARGC1A: enables, ISS
- UBE2L3: enables, ISS
- ACTN4: enables, ISS
- CNOT9: enables, ISS
- KAT5: enables, ISS
- DAZAP2: enables, ISS
- MYCBP: enables, ISS
- ARL2BP: enables, ISS
- BRD7: enables, ISS
- CALCOCO1: enables, ISS
- DHX9: enables, ISS

transcription coregulator activity (molecular function, GO:0003712)
- DDX1: enables, ISS

transcription corepressor activity (molecular function, GO:0003714)
- SNW1: enables, ISS
- CCND1: enables, ISS
- PRMT5: enables, ISS
- HDAC3: enables, ISS
- BRD7: enables, ISS

transcription corepressor binding (molecular function, GO:0001222)
- STK36: enables, ISS

transcription regulator activator activity (molecular function, GO:0140537)
- JMJD6: enables, ISS

transcription termination site sequence-specific DNA binding (molecular function, GO:0001147)
- XRN2: enables, ISS

transferrin receptor activity (molecular function, GO:0004998)
- TFRC: enables, ISS

transforming growth factor beta binding (molecular function, GO:0050431)
- LRRC32: enables, ISS
- TGFB3: enables, ISS
- TGFBR1: enables, ISS

transforming growth factor beta receptor activity, type I (molecular function, GO:0005025)
- TGFBR1: enables, ISS

transforming growth factor beta receptor binding (molecular function, GO:0005160)
- TGFB2: enables, ISS

translation elongation factor activity (molecular function, GO:0003746)
- EEF1A1: enables, ISS
- EEF2: enables, ISS
- GFM1: enables, ISS

translation factor activity, RNA binding (molecular function, GO:0008135)
- EIF4G2: enables, ISS

translation initiation factor activity (molecular function, GO:0003743)
- EIF3D: contributes to, ISS
- EIF3I: enables, ISS
- EIF3E: contributes to, ISS
- EIF3C: contributes to, ISS
- EIF2D: enables, ISS
- EIF4G2: enables, ISS

translation regulator activity (molecular function, GO:0045182)
- RPL10: enables, ISS

translation repressor activity (molecular function, GO:0030371)
- CIRBP: enables, ISS
- FMR1: enables, ISS

translation termination factor activity (molecular function, GO:0008079)
- ETF1: enables, ISS

transmembrane ascorbate ferrireductase activity (molecular function, GO:0140571)
- CYBRD1: enables, ISS

transmembrane monodehydroascorbate reductase activity (molecular function, GO:0140575)
- CYB561: enables, ISS
- CYBRD1: enables, ISS

transmembrane protein transporter activity (molecular function, GO:0008320)
- TMED10: enables, ISS

transmembrane transporter activity (molecular function, GO:0022857)
- SLCO4C1 (Solute carrier organic anion transporter family member 4C1): enables, ISS
- SLC22A6: enables, ISS
- SLC47A1: enables, ISS
- SLC22A7: enables, ISS
- AQP1: enables, ISS
- SLC22A8: enables, ISS
- SLC47A2: enables, ISS
- SLC22A2: enables, ISS

transmembrane transporter binding (molecular function, GO:0044325)
- FGF13: enables, ISS

triacylglycerol lipase activity (molecular function, GO:0004806)
- ABHD5: NOT enables, ISS

triose-phosphate isomerase activity (molecular function, GO:0004807)
- TPI1: enables, ISS

triplex DNA binding (molecular function, GO:0045142)
- DHX9: enables, ISS

tryptophan-tRNA ligase activity (molecular function, GO:0004830)
- WARS1: enables, ISS

tubulin binding (molecular function, GO:0015631)
- BIRC5: enables, ISS

tubulin deacetylase activity (molecular function, GO:0042903)
- SIRT2: enables, ISS

tubulin-glutamic acid ligase activity (molecular function, GO:0070740)
- TTLL5: enables, ISS

type I transforming growth factor beta receptor binding (molecular function, GO:0034713)
- TGFB3: enables, ISS
- TGFB1: enables, ISS

type II interferon binding (molecular function, GO:0019964)
- KLHL20: enables, ISS

type II transforming growth factor beta receptor binding (molecular function, GO:0005114)
- TGFB2: enables, ISS
- TGFB3: enables, ISS
- TGFB1: enables, ISS

type III transforming growth factor beta receptor binding (molecular function, GO:0034714)
- TGFB2: enables, ISS
- TGFB3: enables, ISS
- TGFB1: enables, ISS

tyrosine-tRNA ligase activity (molecular function, GO:0004831)
- YARS1: enables, ISS

ubiquinone binding (molecular function, GO:0048039)
- SDHD: enables, ISS

ubiquitin binding (molecular function, GO:0043130)
- SQSTM1: enables, ISS
- MARCHF7: enables, ISS
- NBR1: enables, ISS
- RNF185: enables, ISS
